Septic Peritonitis
Homo sapiens, Rat Genome Database disease ontology annotations

An inflammatory condition of the peritoneum that occurs secondary to microbial contamination.

Identifier: DOID:9007367
Parent terms: is a peritonitis
Evidence codes: IDA direct assay; IEP expression pattern; ISO sequence orthology

Genes annotated directly (12):
- CCL4L2 (C-C motif chemokine ligand 4 like 2): IEP PMID:24797975
- CLEC4M (C-type lectin domain family 4 member M): susceptibility, ISO PMID:15583012
- CSF3 (colony stimulating factor 3): treatment, IDA PMID:8656607
- F2 (coagulation factor II, thrombin): severity, ISO PMID:18927430
- F5 (coagulation factor V): disease progression, ISO PMID:25690763
- IL27 (interleukin 27): exacerbates, ISO PMID:16880260
- IL6 (interleukin 6): ISO PMID:19897171
- KL (klotho): disease progression, ISO PMID:23364432
- MIR155 (microRNA 155): IEP PMID:28074870
- PIK3R1 (phosphoinositide-3-kinase regulatory subunit 1): treatment, ISO PMID:11850627
- PTEN (phosphatase and tensin homolog): ameliorates, ISO PMID:21521784
- SERPINF1 (serpin family F member 1): IEP PMID:8869327
